Organism: Homo sapiens
Source: miEAA, miRTarBase mature

microRNAs (1):
hsa-miR-671-5p

microRNA set: SSPO
